Gene set: Congenital pes cavus
Species: Homo sapiens
Database: Enrichr library DisGeNET
Set type: genes associated with a disease
Resource: https://www.disgenet.org

Genes (129):
- AARS1 (alanyl-tRNA synthetase 1)
- ABHD12 (abhydrolase domain containing 12, lysophospholipase)
- ACTA1 (actin alpha 1, skeletal muscle)
- AIFM1 (apoptosis inducing factor mitochondria associated 1)
- ALDH18A1 (aldehyde dehydrogenase 18 family member A1)
- ALS2 (alsin Rho guanine nucleotide exchange factor ALS2)
- ANO10 (anoctamin 10)
- ANOS1 (anosmin 1)
- APTX (aprataxin)
- ATL1 (atlastin GTPase 1)
- ATP1A3 (ATPase Na+/K+ transporting subunit alpha 3)
- ATP7A (ATPase copper transporting alpha)
- B3GLCT (beta 3-glucosyltransferase)
- BAG3 (BAG cochaperone 3)
- BIVM-ERCC5 (BIVM-ERCC5 readthrough)
- BSCL2 (BSCL2 lipid droplet biogenesis associated, seipin)
- C19orf12 (chromosome 19 open reading frame 12)
- CAV3 (caveolin 3)
- CHCHD10 (coiled-coil-helix-coiled-coil-helix domain containing 10)
- CHMP1A (charged multivesicular body protein 1A)
- COQ8A (coenzyme Q8A)
- COX6A1 (cytochrome c oxidase subunit 6A1)
- CTDP1 (CTD phosphatase 1)
- CUL4B (cullin 4B)
- CYP7B1 (cytochrome P450 family 7 subfamily B member 1)
- DCAF8 (DDB1 and CUL4 associated factor 8)
- DDHD1 (DDHD domain containing 1)
- DNAJC6 (DnaJ heat shock protein family (Hsp40) member C6)
- DNM2 (dynamin 2)
- DYNC1H1 (dynein cytoplasmic 1 heavy chain 1)
- EGR2 (early growth response 2)
- ERCC5 (ERCC excision repair 5, endonuclease)
- ERLIN2 (ER lipid raft associated 2)
- EZH2 (enhancer of zeste 2 polycomb repressive complex 2 subunit)
- FBLN5 (fibulin 5)
- FBN1 (fibrillin 1)
- FGD4 (FYVE, RhoGEF and PH domain containing 4)
- FGFR1 (fibroblast growth factor receptor 1)
- FXN (frataxin)
- GAN (gigaxonin)
- GARS1 (glycyl-tRNA synthetase 1)
- GBA1 (glucosylceramidase beta 1)
- GBA2 (glucosylceramidase beta 2)
- GCH1 (GTP cyclohydrolase 1)
- GDAP1 (ganglioside induced differentiation associated protein 1)
- GJB1 (gap junction protein beta 1)
- GJB2 (gap junction protein beta 2)
- GJC2 (gap junction protein gamma 2)
- GNB4 (G protein subunit beta 4)
- HARS1 (histidyl-tRNA synthetase 1)
- HDAC8 (histone deacetylase 8)
- HSD17B4 (hydroxysteroid 17-beta dehydrogenase 4)
- HSPB1 (heat shock protein family B (small) member 1)
- HSPB8 (heat shock protein family B (small) member 8)
- IDS (iduronate 2-sulfatase)
- IDUA (alpha-L-iduronidase)
- IFIH1 (interferon induced with helicase C domain 1)
- INF2 (inverted formin 2)
- IQSEC2 (IQ motif and Sec7 domain ArfGEF 2)
- KARS1 (lysyl-tRNA synthetase 1)
- KIF1B (kinesin family member 1B)
- KIF5A (kinesin family member 5A)
- KLC2 (kinesin light chain 2)
- L1CAM (L1 cell adhesion molecule)
- LAMP2 (lysosome associated membrane protein 2)
- LAS1L (LAS1 like ribosome biogenesis factor)
- LITAF (lipopolysaccharide induced TNF factor)
- LMNA (lamin A/C)
- LRSAM1 (leucine rich repeat and sterile alpha motif containing 1)
- MAFB (MAF bZIP transcription factor B)
- MECP2 (methyl-CpG binding protein 2)
- MFN2 (mitofusin 2)
- MME (membrane metalloendopeptidase)
- MMP2 (matrix metallopeptidase 2)
- MORC2 (MORC family CW-type zinc finger 2)
- MPZ (myelin protein zero)
- MYH7 (myosin heavy chain 7)
- NEFH (neurofilament heavy chain)
- NEFL (neurofilament light chain)
- NIPA1 (NIPA magnesium transporter 1)
- PCNA (proliferating cell nuclear antigen)
- PEX5 (peroxisomal biogenesis factor 5)
- PEX7 (peroxisomal biogenesis factor 7)
- PHYH (phytanoyl-CoA 2-hydroxylase)
- PLEKHG5 (pleckstrin homology and RhoGEF domain containing G5)
- PLP1 (proteolipid protein 1)
- PMP22 (peripheral myelin protein 22)
- POLG (DNA polymerase gamma, catalytic subunit)
- PQBP1 (polyglutamine binding protein 1)
- PRPS1 (phosphoribosyl pyrophosphate synthetase 1)
- PRX (periaxin)
- PYROXD1 (pyridine nucleotide-disulphide oxidoreductase domain 1)
- RAB7A (RAB7A, member RAS oncogene family)
- RAX2 (retina and anterior neural fold homeobox 2)
- REEP1 (receptor accessory protein 1)
- RET (ret proto-oncogene)
- RTN2 (reticulon 2)
- SACS (sacsin molecular chaperone)
- SBF2 (SET binding factor 2)
- SETX (senataxin)
- SH3TC2 (SH3 domain and tetratricopeptide repeats 2)
- SIGMAR1 (sigma receptor chaperone 1)
- SLC25A46 (solute carrier family 25 member 46)
- SLC33A1 (solute carrier family 33 member 1)
- SLC5A7 (solute carrier family 5 member 7)
- SLC6A8 (solute carrier family 6 member 8)
- SOX10 (SRY-box transcription factor 10)
- SPART (spartin)
- SPG11 (SPG11 vesicle trafficking associated, spatacsin)
- SPG7 (SPG7 matrix AAA peptidase subunit, paraplegin)
- SPTLC1 (serine palmitoyltransferase long chain base subunit 1)
- SYNJ1 (synaptojanin 1)
- SYT2 (synaptotagmin 2)
- TDP1 (tyrosyl-DNA phosphodiesterase 1)
- TH (tyrosine hydroxylase)
- TPM3 (tropomyosin 3)
- TRIM2 (tripartite motif containing 2)
- TRPV4 (transient receptor potential cation channel subfamily V member 4)
- TTPA (alpha tocopherol transfer protein)
- UCHL1 (ubiquitin C-terminal hydrolase L1)
- USP9X (ubiquitin specific peptidase 9 X-linked)
- VAMP1 (vesicle associated membrane protein 1)
- VCP (valosin containing protein)
- VPS13A (vacuolar protein sorting 13 homolog A)
- WASHC5 (WASH complex subunit 5)
- WDR73 (WD repeat domain 73)
- ZBTB20 (zinc finger and BTB domain containing 20)
- ZFYVE26 (zinc finger FYVE-type containing 26)
- ZNF592 (zinc finger protein 592)
